# positive regulation of platelet activation

Organism: Sus scrofa
Source: Gene Ontology annotations
Aspect: biological process
Evidence codes: IBA biological aspect of ancestor; IEA electronic annotation

Any process that increases the rate or frequency of platelet activation. Platelet activation is a series of progressive, overlapping events triggered by exposure of the platelets to subendothelial tissue.

Genes annotated directly (1):
- GP5 (glycoprotein V platelet): involved in, IBA; IEA

Genes annotated directly: involved in, IEA (6):
- SVEP1 (sushi, von Willebrand factor type A, EGF and pentraxin domain containing 1)
- GP9 (glycoprotein IX platelet)
- SELP (selectin P)
- PEAR1 (platelet endothelial aggregation receptor 1)
- GP1BB (glycoprotein Ib platelet subunit beta)
- TLR4 (toll like receptor 4)

Identifier: GO:0010572
Parent terms: is a regulation of platelet activation; is a positive regulation of cell activation
Regulates: positively regulates platelet activation
